Relations of Homo sapiens MYO18A in MSigDB transcription factor motif sets, through Pathway Commons

MYO18A has its expression controlled by BPTF; CEBPG; ETS2; FOXO4; GATA3; HNF1A; LMO2; MYB; MYOD1; PAX4; PAX6; PAX8; POU1F1; POU2F1; POU3F1; POU3F2; REPIN1; SMAD1; SOX9; SP1; SRY; STAT5B; TCF12; TCF3; TFAP4.
MYO18A has its expression controlled by YY1; ZEB1; ZHX2.